Influenza
Homo sapiens, Enrichr library DisGeNET

Set type: genes associated with a disease
Resource: https://www.disgenet.org

Genes (586):
MARCHF1, MARCHF7, ABCA1, ABCB1, ABL1, ABO, ACE2, ACP3, ACTB, ADAMTS7, ADAR, AGA, AGO1, AHSA1, AIM2, AIMP2, ALB, ALYREF, APCS, API5, APOL2, APOL6, AREG, ARHGAP21, ARSF,
ATF3, ATG5, ATG7, ATN1, ATP2C1, AZU1, B3GAT1, B3GNT3, BACE1, BAG1, BAMBI, BCL2, BCL6B, BCR, BIRC3, CAMK2B, CAMP, CARD10, CASP1, CASP3, CASP8, CAT, CBLIF, CCL2, CCL3,
CCL4, CCL4L1, CCL4L2, CCL5, CCL8, CCNT1, CCR2, CCR5, CD163, CD177, CD19, CD1A, CD2, CD248, CD27, CD274, CD28, CD37, CD40, CD40LG, CD55, CD79A, CD80, CD81, CD86,
CD9, CDC25B, CDC42, CDK9, CDKN1B, CEACAM6, CEL, CES1, CFAP97, CFH, CFTR, CHD6, CHP1, CIP2A, CISH, CKAP4, CLEC7A, CLK1, CMPK1, COPD, CPSF4, CPT2, CPVL, CREB1, CREM,
CRK, CRLF3, CRP, CSF2, CSF3, CTCF, CTLA4, CXCL10, CXCL2, CXCL8, CXCL9, CYLD, DCLRE1C, DDOST, DDX5, DDX60, DEFA1, DEFB103A, DEFB103B, DGCR8, DHFR, DHX58, DHX9, DLAT, DLL1,
DMBT1, DNAJB1, DNAJB1P1, DNMT3A, DNMT3B, DOCK3, DUOX2, DYNC1LI1, E2F1, EBI3, EGFLAM, EGFR, EIF2AK2, EIF2AK3, EIF4A1, EIF4A2, EIF4E, EIF4G1, EPG5, EPHB2, ERVK-10, ERVK-11, ERVK-18, ERVK-19, ERVK-21,
ERVK-24, ERVK-25, ERVK-7, ERVK-8, ERVK-9, ERVW-1, F2R, F2RL1, FABP5, FCN2, FGFR1, FGFR4, FLNA, FN1, FOLH1, FOS, FOSB, FOXP3, FYB1, GATA3, GATAD2B, GBP1, GCM1, GH1, GLA,
GLB1, GLRX, GNE, GPI, GRAP2, GRN, GRSF1, GYPA, GYPB, GYPE, GZMA, GZMB, HCL2, HCRT, HDAC1, HDLBP, HEATR6, HEBP1, HERC5, HERC6, HLA-A, HLA-B, HLA-C, HLA-DPB1, HLA-DQB1,
HLA-DRA, HLA-DRB1, HMGB1, HMOX1, HNRNPA2B1, HP, HPX, HSPA14, HSPA4, HSPA8, HSPB3, HSPD1, ICOS, IDO1, IFI27, IFI35, IFI44, IFI44L, IFI6, IFIH1, IFIT1, IFIT2, IFIT3, IFIT5, IFITM1,
IFITM3, IFNA1, IFNA13, IFNA6, IFNAR1, IFNB1, IFNG, IFNGR1, IFNL1, IFNL2, IFNL3, IGH, IGHA1, IGHV3-69-1, IGHV3OR16-7, IL10, IL13, IL15, IL17A, IL17D, IL17F, IL17RA, IL18, IL18R1, IL1A,
IL1B, IL2, IL22, IL23A, IL24, IL27, IL2RA, IL3, IL32, IL4, IL4R, IL5, IL6, IL6R, IL7, IL7R, ILF3, IPO5, IRAK3, IRF3, IRF7, IRF9, ISG15, ISG20, ITGAE,
ITGAM, ITSN2, IVD, IVNS1ABP, JAK3, JUN, JUNB, JUND, KDM6A, KHDRBS1, KIR2DL1, KIR3DL1, KLF6, KLRB1, KLRC1, KLRC4-KLRK1, KLRG1, KLRK1, KMT5AP1, KPNA1, KPNA2, KPNA3, KPNA4, KPNA6, KRT31,
KRT5, LAMP1, LAMP3, LANCL2, LEP, LGALS1, LGALS4, LILRB1, LINC01194, LOC102723407, LRIT1, LSAMP, LY6E, LZTR1, MAGEA6, MAP2K6, MAP2K7, MAP3K5, MAP3K6, MAP3K7, MAPK1, MAPK14, MAPK8, MARK2, MAVS,
MBL2, MBP, MBTPS1, MCF2L, MED1, MFT2, MIF, MIP, MIR1275, MIR136, MIR144, MIR146A, MIR148A, MIR192, MIR198, MIR206, MIR223, MIR24-1, MIR29A, MIR328, MIR485, MIR491, MIR654, MIRLET7C, MLANA,
MMP9, MPL, MPO, MPRIP, MRC1, MT-CO1, MT-CO2, MUC1, MUC5AC, MX1, MX2, MYD88, MYDGF, NCR1, NCR2, NDFIP1, NECTIN1, NFKB1, NFKBIL1, NHS, NLRC4, NLRP3, NLRX1, NOS2, NPM1,
NR1I2, NR2C2, NR4A3, NRSN1, NT5C2, NT5E, OAS1, OAS2, OAS3, OASL, P2RY6, PA2G4, PABPN1, PADI4, PAM, PARP12, PARP9, PBRM1, PEBP1, PF4, PFN2, PIK3CA, PIK3CB, PIK3CD, PIK3CG,
PKD1, PKLR, PLAAT4, PLG, PLS1, PLSCR1, PNO1, POLD3, POLDIP2, POTEF, PPARG, PPBP, PPIA, PPIE, PRF1, PRKRA, PRM3, PRSS57, PRSS8, PSMD4, PTBP1, PTGS1, PTGS2, PTK2, PTPN11,
PWAR1, RAB11A, RAB5A, RAB7A, RAB7B, RAD1, RANBP2, RANBP3, RARB, RASA1, RBBP6, RBM45, RBMS3, RELA, RELN, REM1, RGS6, RIGI, RIPK3, RNASE1, RNF19A, ROBO3, RPE65, RPS19, RSAD2,
RTL1, RTN1, RTN3, RTN4, RTP4, S100A11, S100A8, S1PR1, SAFB, SAG, SAMD9, SARDH, SARS1, SCO2, SDS, SEA, SELL, SERPINE1, SERPING1, SERPINH1, SETD7, SETDB1, SETX, SFSWAP, SFTPA1,
SFTPA2, SFTPB, SFTPD, SH2D1A, SHCBP1, SIGLEC1, SLBP, SLC22A8, SLC27A5, SLC52A2, SMAD3, SNRNP70, SOAT1, SOCS1, SOCS3, SOD1, SPECC1, SPINT1, SRRM2, SRSF1, SRSF2, SRSF3, ST13, ST14, ST3GAL1,
ST6GALNAC4, STAM2, STAT1, STING1, TAP1, TARS1, TARS2, TARS3, TDRD7, TERT, TFPI, TGFB1, TICAM1, TICAM2, TIRAP, TLR10, TLR2, TLR3, TLR4, TLR5, TLR7, TLR9, TMED2, TMED7, TMED7-TICAM2,
TMPRSS11D, TMPRSS2, TNF, TNFAIP6, TNFRSF11A, TNFRSF13B, TNFRSF18, TNFRSF1A, TNFRSF4, TNFRSF6B, TNFRSF9, TNFSF10, TNFSF4, TNFSF9, TNMD, TOP1, TOR1B, TP63, TPPP, TRAF3, TRAF6, TRAM1, TRBV20OR9-2, TREML4, TREX1,
TRIM22, TRIM25, TRIM56, TRIM69, TSPAN32, TSPO, TTR, TXN, TYR, UBE2L6, UCK2, UGT1A, UGT1A1, UGT1A10, UGT1A3, UGT1A4, UGT1A5, UGT1A6, UGT1A7, UGT1A8, UGT1A9, USP11, UVRAG, VHLL, VPS28,
WAS, WDR26, WFDC1, XAF1, XCL1, XCR1, XIST, XPO1, ZCCHC2, ZFYVE9, ZMYND10
